PC(18:3(9Z,12Z,15Z)/18:1(11Z))
Homo sapiens, Harmonizome dataset HMDB Metabolites of Enzymes

Link: http://www.hmdb.ca/metabolites/HMDB08202
Set type: metabolite
Association: protein-metabolite associations by manual literature curation
Measurement: association by literature curation

Genes (77):
- ABCB4 (ATP binding cassette subfamily B member 4)
- APOA5 (apolipoprotein A5)
- ARFGAP1 (ARF GTPase activating protein 1)
- ATP10A (ATPase phospholipid transporting 10A (putative))
- ATP10B (ATPase phospholipid transporting 10B (putative))
- ATP10D (ATPase phospholipid transporting 10D (putative))
- ATP11A (ATPase phospholipid transporting 11A)
- ATP11B (ATPase phospholipid transporting 11B (putative))
- ATP11C (ATPase phospholipid transporting 11C (ATP11C blood group))
- ATP8A1 (ATPase phospholipid transporting 8A1)
- ATP8A2 (ATPase phospholipid transporting 8A2)
- ATP8B1 (ATPase phospholipid transporting 8B1)
- ATP8B2 (ATPase phospholipid transporting 8B2)
- ATP8B3 (ATPase phospholipid transporting 8B3)
- ATP8B4 (ATPase phospholipid transporting 8B4 (putative))
- ATP9A (ATPase phospholipid transporting 9A)
- BDH1 (3-hydroxybutyrate dehydrogenase 1)
- CEPT1 (choline/ethanolamine phosphotransferase 1)
- CHKA (choline kinase alpha)
- CHPT1 (choline phosphotransferase 1)
- CLC (Charcot-Leyden crystal galectin)
- LCAT (lecithin-cholesterol acyltransferase)
- LPCAT1 (lysophosphatidylcholine acyltransferase 1)
- LPCAT2 (lysophosphatidylcholine acyltransferase 2)
- LPCAT3 (lysophosphatidylcholine acyltransferase 3)
- LRAT (lecithin retinol acyltransferase)
- LYPLA1 (lysophospholipase 1)
- LYPLA2 (lysophospholipase 2)
- MOGAT2 (monoacylglycerol O-acyltransferase 2)
- PCTP (phosphatidylcholine transfer protein)
- PCYT1A (phosphate cytidylyltransferase 1A, choline)
- PCYT1B (phosphate cytidylyltransferase 1B, choline)
- PEBP1 (phosphatidylethanolamine binding protein 1)
- PEBP4 (phosphatidylethanolamine binding protein 4)
- PEMT (phosphatidylethanolamine N-methyltransferase)
- PITPNA (phosphatidylinositol transfer protein alpha)
- PITPNB (phosphatidylinositol transfer protein beta)
- PITPNM1 (phosphatidylinositol transfer protein membrane associated 1)
- PITPNM2 (phosphatidylinositol transfer protein membrane associated 2)
- PITPNM3 (PITPNM family member 3)
- PLA2G10 (phospholipase A2 group X)
- PLA2G12A (phospholipase A2 group XIIA)
- PLA2G12B (phospholipase A2 group XIIB)
- PLA2G15 (phospholipase A2 group XV)
- PLA2G1B (phospholipase A2 group IB)
- PLA2G2A (phospholipase A2 group IIA)
- PLA2G2C (phospholipase A2 group IIC)
- PLA2G2D (phospholipase A2 group IID)
- PLA2G2E (phospholipase A2 group IIE)
- PLA2G2F (phospholipase A2 group IIF)
- PLA2G3 (phospholipase A2 group III)
- PLA2G4A (phospholipase A2 group IVA)
- PLA2G4B (phospholipase A2 group IVB)
- PLA2G4C (phospholipase A2 group IVC)
- PLA2G4D (phospholipase A2 group IVD)
- PLA2G4E (phospholipase A2 group IVE)
- PLA2G4F (phospholipase A2 group IVF)
- PLA2G5 (phospholipase A2 group V)
- PLA2G6 (phospholipase A2 group VI)
- PLB1 (phospholipase B1)
- PLCD3 (phospholipase C delta 3)
- PLD1 (phospholipase D1)
- PLD2 (phospholipase D2)
- PLD3 (phospholipase D family member 3)
- PLD4 (phospholipase D family member 4)
- PLD6 (phospholipase D family member 6)
- PLSCR1 (phospholipid scramblase 1)
- PLSCR2 (phospholipid scramblase 2)
- PLSCR3 (phospholipid scramblase 3)
- PLSCR4 (phospholipid scramblase 4)
- PLSCR5 (phospholipid scramblase family member 5)
- PLTP (phospholipid transfer protein)
- PNPLA6 (patatin like domain 6, lysophospholipase)
- PTDSS1 (phosphatidylserine synthase 1)
- SCGB1A1 (secretoglobin family 1A member 1)
- SGMS1 (sphingomyelin synthase 1)
- SGMS2 (sphingomyelin synthase 2)
